Organism: Homo sapiens
Source: miEAA, NPInter mature

microRNAs (7):
- hsa-miR-15b-5p
- hsa-miR-16-1-3p
- hsa-miR-195-3p
- hsa-miR-338-3p
- hsa-miR-424-5p
- hsa-miR-497-3p
- hsa-miR-503-3p

microRNA set: NONHSAG009017
